# CYFIP2

Organism: Homo sapiens
Source: Enrichr library BioPlex 2017
Set type: proteins that physically interact with the named protein or belong to its complex
Resource: http://bioplex.hms.harvard.edu/

Genes (15):
ABI2, DTNBP1, AMZ1, NHSL2, CBLC, LHX4, CGB2, TIMM50, NCK2, ZNF511, IKBIP, HOMER3, WASF3, HSPB9, CCDC22
